# Pancreas-L1-delta Islet Cell

Organism: Homo sapiens
Source: Enrichr library Azimuth 2023
Set type: marker genes of a cell type
Resource: https://azimuth.hubmapconsortium.org/

Genes (9):
- HHEX (hematopoietically expressed homeobox)
- LEPR (leptin receptor)
- LY6H (lymphocyte antigen 6 family member H)
- MDK (midkine)
- PCSK1 (proprotein convertase subtilisin/kexin type 1)
- RBP4 (retinol binding protein 4)
- RGS2 (regulator of G protein signaling 2)
- SEC11C (SEC11 homolog C, signal peptidase complex subunit)
- SERPINA1 (serpin family A member 1)
